microRNA set: GO0032757 positive regulation of interleukin 8 production
Species: Homo sapiens
Database: miEAA, miRWalk GO mature

microRNAs (29):
- hsa-let-7i
- hsa-let-7i-5p
- hsa-miR-1-3p
- hsa-miR-105-5p
- hsa-miR-106b-5p
- hsa-miR-124-3p
- hsa-miR-138-5p
- hsa-miR-143-3p
- hsa-miR-145-5p
- hsa-miR-146a-5p
- hsa-miR-155-5p
- hsa-miR-15b-5p
- hsa-miR-17-5p
- hsa-miR-186-5p
- hsa-miR-197-3p
- hsa-miR-19a-3p
- hsa-miR-19b-3p
- hsa-miR-204-5p
- hsa-miR-21-5p
- hsa-miR-22-3p
- hsa-miR-27a-3p
- hsa-miR-301a-3p
- hsa-miR-30c-5p
- hsa-miR-335-5p
- hsa-miR-346
- hsa-miR-34a-5p
- hsa-miR-7-5p
- hsa-miR-92a-3p
- hsa-miR-99a-5p
